ZNF415 (zinc finger protein 415)
Homo sapiens, ChEA3 tissue library, muscle

Content: genes co-expressed with the factor in samples of this tissue

Co-expressed genes (300):
IFTAP, ACOT13, MRPL32, ZNF610, RAMAC, TIMM9, ATP5MG, TMEM126B, ZSCAN16, LARP7, CWC27, DCTN6, RBIS, MRPS14, PPCS, TMEM60, DNAAF2, THYN1, TMEM14B, METTL18, BTF3L4, TMEM223, KGD4, TMEM14C, ZNG1B,
MGST3, METTL5, NME5, MED21, EAPP, CIBAR1, LAMTOR3, SARNP, COMMD3, HIKESHI, EIF1B, MRPS21, NOL7, DYRK4, AMZ2P1, LZIC, DPY30, CRIPT, LAMTOR5, DNAJC15, RPL32P29, SETD9, TMEM69, SVBP, YAE1,
COX7A2, FUNDC1, FRG1, AK6, PFDN4, TZMP1, ANKMY2, MRPS18C, DPH5, TMEM242, LSM1, VCF2, PSMA2, RWDD2A, MRPL47, SDHAF3, MRPL21, ASF1A, RBX1, PTRHD1, COMMD6, GABARAPL2, POLR2K, RWDD3, GON7,
ANAPC10, UQCRH, PHPT1, ZC2HC1A, TIMM8A, ATRAID, IFT74, PDCD10, DRAM2, DEMA1, GGCT, THAP2, ZNF35, TMEM256, SLIRP, ATP6V1G1, THAP1, RPL26L1, DYNLT1, PIGC, SMIM30, PSMG2, BTF3L4P2, ARL14EP, KIAA1586,
PIERCE2, ERICH2, NDUFAF2, RWDD1, UQCC2, MED31, RPL7P61, C2orf76, LSM3, RPL21P18, ZCRB1, NDUFC2-KCTD14, GCHFR, COX7A2L, ATP5MK, FBXO16, ATP5F1EP2, GET1, DPH3, ZNF613, NDUFA6, ARMCX7P, ACP1, NDUFB6, TCEAL8,
NBDY, EEF1E1, IFI27L1, ATAD1, TAF9, ATP5MJ, ZNF354A, IFT43, NDUFS5, FRG1BP, PFDN5, KIF9, ZBED11, RP11-151F5.2, SNX2, SRP14, MRPL13, PPIL3, GOLGA7, ATP5F1C, RPS13, TRAPPC2B, CTD-2287O16.1, SUB1, KBTBD3,
MRFAP1L1, ZCCHC17, KRT10-AS1, RPL3P8, DPCD, RPL18AP3, RPL23AP38, RP11-169K16.8, RP11-100N21.1, RP11-7F17.1, PTS, CCDC121, CIAPIN1, RP11-389O22.4, UFC1, CCDC174, FAM229B, SNX24, LSM5, RP11-570G20.1, EXOSC1, RP11-30K9.1, RPL21P43, RPL34P31, RPL34P27,
RP11-112J1.1, RTRAF, PSMC1P5, PMPCB, KRCC1, RP11-572P18.1, RPL34, RP11-624L12.1, RPS23, RP11-314A20.1, RPL21P4, RPP21, RP11-25I15.1, RP11-267J23.1, NOP10, NDUFA12, NACA3P, DGUOK, RP11-346C16.4, RPS4XP22, RPL26P19, RPS15AP11, ARL3, RP4-612B18.1, MRPS36P1,
RP11-383G10.3, AC005480.1, MDP1, RP11-77G22.2, RPL35AP33, FTLP3, TMEM126A, DNAJC19P9, RP1-228H13.1, RPS3AP5, ATP5F1E, PSENEN, RPL21P10, RP11-83M16.3, TPRKB, RPL21P126, COMMD2, CTC-359D24.3, PFDN1, RPL21P131, RP4-612B15.2, RPL35A, RP11-496H15.2, RPL3P4, RPL31P3,
AC006445.7, TOMM5, COA5, SRP19, SLC35A1, RP11-247I13.3, CIRSR, RPS14, SPESP1, RP11-203F10.6, RP11-289K10.1, AC093142.2, TAF12, AC006386.1, AC012005.1, RPS18P12, RP11-466F5.9, RPL7P16, RPL21P33, ITLN2, RP11-336N8.3, CFDP1, FTLP2, COA3, TECRP1,
RPL12P15, NDUFAF4, RP1-182O16.1, RP11-543P15.1, RP11-692N5.2, TMEM216, RP11-613M5.2, TMA7, RP11-118F2.2, RP1-181J22.1, RP11-546B8.5, RP11-9D8.1, FAM162A, SS18L2, RP11-244J10.1, CDC123, SKP1, MICOS10, RP3-406A7.3, RPL7P24, CTD-3236F5.1, BNIP1, CGRRF1, ITGAE, RPL34P34,
RP11-353H3.1, AC090602.2, EEF1AKMT1, RP11-48B14.1, RP11-157G21.2, RP1-140J1.4, COX6B1P4, RPL7P12, PIN4, ENY2, TIMM8B, CTB-88F18.3, RP11-214O14.1, ROMO1, CIDECP1, RPLP1P11, RP11-452N17.1, RP11-34P1.2, RPL6P27, RPL31, AC092155.1, RP1-249H1.3, MED4, RPS18P13, MAD2L1BP
